# TFDP2 (transcription factor Dp-2)

Organism: Homo sapiens
Source: ChEA3 tissue library, pancreas
Content: genes co-expressed with the factor in samples of this tissue

Co-expressed genes (300):
ST3GAL2, MAPKAPK5, PLCXD1, TYRO3, RILPL1, KDM2B, SMYD4, FAM227A, ZNF8, RNF125, CHRNA7, SPTLC3, CCDC150, TTC6, CHST12, TRIM73, CATSPERG, BCAS3, ZNF169, METTL8, TMEM120B, DFFB, PIGL, SLC51A, MPST,
IFT81, HINFP, ZNF101, XRCC2, CLN3, ZNF431, CCDC180, SFXN5, TAF8, ZNF37BP, DRAXIN, PABIR3, ZNF850, ODF2L, ZNF3, CFAP74, YPEL1, CSMD3, SPN, ZNF587, RP3-449O17.1, COLEC12, IGHVII-30-43, SFXN2, ZNF713,
HIF3A, GK5, CCDC169, TNFRSF9, ZNF814, CROCCP2, CHFR, ZNF714, CEP89, LRIG2, SRGAP1, TFPI, NBPF9, CECR2, ZNF445, TMEM266, MTF2, PMS2CL, ABCC6, ZNF611, MYLK3, RRP7BP, UBXN2A, DHODH, FCAR,
ZBTB8B, RPS6KA5, DZANK1, PPARGC1B, FBXO22, USHBP1, ZNF556, HOGA1, NPHP3, ARHGAP28, LRRC57, SLC35E3, THOC5, RGS12, NOPCHAP1, CA14, CFAP97D1, SEPTIN7P2, TSPAN10, RBM28, ESCO1, EHMT1, ZNF793, FBXO15, OR7D2,
TCEANC2, PEAK1, TMEM116, TCF7L1, ZC3H12D, ASB3, GOLGA2P5, FAM228B, STARD8, CA5A, ASTN2, ADGRD2, ZNF665, STARD9, MMS22L, CCDC122, NCBP3, ZNF70, C5AR2, ADAM32, ZNF383, AC017081.1, AC017081.3, UNC13C, RPAP2,
C8orf34, INTU, PLEKHJ1, GALNT16, NIBAN3, MST1, ZNF785, FAM221A, CYP27C1, TMEM212, ZNF500, KPNA5, FBXL20, RNASE10, KIAA1328, ADAMTSL3, SLC26A8, NANOG, SLFN12L, EPB41L4A, MORN3, DDX19A, CEP78, DNAAF1, CLK3,
CFLAR, NUBPL, FBXW12, ITSN1, LINC02210, OGG1, RAD51D, MYCBPAP, SCAI, ZBTB8A, SLC16A2, ZNF385C, CASP16P, RNFT2, ZNF621, ZNF283, ZNF74, DACT3, SULT1B1, DNASE1, GABPB2, ZNF471, ZNF26, RBMS3, RASEF,
DMD, METTL21A, C2orf92, ACSF3, TCF23, TRUB2, CCDC157, XPNPEP3, TIPE1, ZNF765, INMT, SCLY, QPRT, HIC2, SETDB1, CDKL5, MORN1, METTL2B, TMEM182, ZNF440, CPAMD8, HELB, ZNF829, CCDC90B, ZNF891,
WDR97, TTC16, TBX10, TBC1D8B, ZNF273, ADGRE2, ORC6, ZNF154, HTN1, ARID3B, RP11-449H3.3, CCL16, TRPV1, INPP5B, CICP27, NADSYN1, DFFA, IL12RB1, SLC60A2, SAG, CLDN19, AP4S1, BORCS8, RP11-307A17.2, FCRL5,
ASAP3, EMID1, ZNF121, ZNF609, PRSS40A, KDM4B, SLC35A3, ZNF7, GPC2, NQO2, NOL9, PI4KAP2, TSEN2, CACNB4, PDE6A, PRSS27, WFDC1, STAG3L3, PRKX, CFAP69, FRK, AF111168.1, DUSP18, BCL7A, ZNF124,
SMG1P7, EPPIN, GTF2IRD2, VWCE, FSIP2, ZNF234, SFT2D2, C2orf81, KCNK6, OPHN1, EFCAB11, CHD7, PPP5D1P, C3orf62, MUM1, PRR5, MRPS17P1, AP1M1, AC073065.3, ZNF506, STRC, TIMM23B, SETD4, C1orf167, ZNF519,
CHD1, BDH1, C4orf36, BIN1, MPV17L, PSPN, YPEL4, FBXO44, TPM3P9, P3H1, SCAND2P, SIGLEC10, RBM41, TUBB4A, AP002962.1, SYAP1, MORC4, CYP4F8, LDHAL6CP, CCDC40, CSF3R, METTL22, CEP43, TRABD2A, L3MBTL1
